ZNF324 (zinc finger protein 324)
Homo sapiens, ChEA3 tissue library, other lower GI

Content: genes co-expressed with the factor in samples of this tissue

Co-expressed genes (300):
ODAD3 RP3-337H4.6 DDX19A TMEM161A RRP1 ZNF446 KRI1 CZIB CARD19 NT5C3B CCS KLHL22 PCIF1 RIN1 DGCR6L SGTA HSD11B1L SNX21 DDX28 BCKDK RNASEH2C PALM RPS15A RNH1 LRPAP1
C1QTNF4 SYNGR1 GRWD1 NGRN BAD RPS5 PKIG SRRM3 AP2A1 A1BG MKS1 RRP7BP DAXX DBP UFSP1 NABP2 TFAP4 RP11-449H3.3 ERCC1 GHDC PLTP CAVIN3 RPS23 PMS2P4 RNF25
SSBP4 MIER2 R3HCC1 VKORC1 YIF1A RANGRF ZNF526 PIP5KL1 GPS1 FBXO44 RAB34 THAP3 RFXANK UBTD1 AIP EIF3G RPL37 SF3A2 RP11-810P12.1 FKBP11 PRCC SSR2 SCYL1 CTNNBL1 PNKD
TMEM8B NKIRAS2 NCKAP5L RPL18 DNAJC4 SMG9 RBM42 CHID1 LDOC1 RP11-192C21.1 RPL10 PLA2G4C SEZ6L2 VPS72 RPS13 CD99 AC012314.1 AC012314.2 AC012314.3 AC012314.4 AC012314.5 AC012314.6 CCDC184 IFI27L2 DHRS12
MPV17 PRMT1 RPL35A SLC27A1 C12orf57 ZFPL1 OPRL1 JMJD4 SAMD11 PEX11G TIMM13 ERGIC3 DDX24 HCFC1R1 CCDC124 RARRES2 TRIP6 CPT1C DDAH2 MDK ARFRP1 EMP3 SNX17 FBXO46 SOX12
THOC5 MED19 LRSAM1 TPRA1 SAP30BP NRBP1 SNHG32 PAM16 ROM1 COMMD6 ABHD14A CACNB3 RPS27A RRAS NME3 AC016142.1 AC104981.1 AL133335.1 CAMK1 RAB24 NELFE CREB3 MRPL55 APBB1 MCRIP1
SGF29 APOBEC3C TMEM86A AKT1S1 RPL11 RP11-389O22.4 PFDN5 TMEM219 NRM RPS17 CTD-2090I13.3 EMD MZT2B HSPB1 AC243945.1 B3GAT3 STX5 MIIP TMEM107 C8orf33 ABCB8 CNP P3H4 SEC11A TSSC4
DCTN3 PEMT CEP164 REX1BD RTL8C ZNF428 ANKRD34A KDELR1 MAPK7 BEX3 GPX7 ELOB COX4I2 GALK1 RPL29 PSMD8 CIAO2B PRPF4 UBL4A STOML2 NFKBIL1 RPL18A PARK7 UBXN1 BYSL
SF3B4 IGFBP2 PQBP1 RPP21 MAP1S IDH3G RPL5P22 DNPH1 ANKRD13B CPNE1 NDUFAF3 PIN1 CUTA SIVA1 NAT14 OAZ2 PSPN TIMM44 FXYD1 SNRPN AC006033.22 MPG COPS6 RBP1 FAAP20
SNRPB2 SELENOM BTF3 RPS14 IFITM2 RRP7A MAP2K7 ADISSP TP53 APRT DPM2 ARL2 RPS28 RPL6 COX7A1 ZNHIT1 NUDC FAU RPL7AP8 UQCRH HES5 THAP7 GLB1L TARBP2 SELENOH
RPS20 HAX1 BANF1 PTDSS2 CCDC107 DCAKD TOMM7 USE1 ZNF500 CCDC22 S100A6 FLT3LG CTB-96E2.2 RABAC1 STING1 CTSH TMEM175 ISOC2 MYG1 RGS10 AC007163.1 SLC2A8 COX6C CMSS1 TADA3
SSR4 RP11-398J16.1 WBP1 TMEM109 LRRC42 CXXC5 ALKBH7 NHP2 MED16 TCEA2 ZNF668 PHPT1 OTUB1 ELOF1 AP2S1 AGBL5 METTL26 VAMP5 GSS KEAP1 STK16 CENPB NDUFAF8 TMEM115 ZFTRAF1
